# raffinose catabolic process

Organism: Arabidopsis thaliana
Source: Gene Ontology annotations
Aspect: biological process
Evidence codes: IDA direct assay

The chemical reactions and pathways resulting in the breakdown of raffinose, the trisaccharide beta-D-fructofuranosyl alpha-D-galactopyranosyl-(1->6)-alpha-D-glucopyranoside.

Genes annotated directly (1):
- SIP2 (seed imbibition 2): acts upstream of or within, IDA PMID:20739305

Identifier: GO:0034484
Synonyms: raffinose breakdown; raffinose catabolism; raffinose degradation
Parent terms: is a oligosaccharide catabolic process; is a raffinose metabolic process
